Organism: Homo sapiens
Source: Alliance of Genome Resources disease annotations
Evidence codes: IAGP association of genotype and phenotype; IEA electronic annotation

Associated genes (1):
- MSTN (myostatin): implicated via orthology, IEA based on Mstn (Mmu) | implicated, IAGP

Disease: myostatin-related muscle hypertrophy
A muscle tissue disease characterized by increased muscle bulk and strength that has material basis in homozygous mutation in the MSTN gene on chromosome 2q32.2.
Identifier: DOID:0111072
Synonyms: MSLHP; MSTN-RELATED CONDITION; muscle hypertrophy syndrome
Parent terms: is a muscle tissue disease; is a Hypertrophy
